Organism: Macaca mulatta
Source: Gene Ontology annotations
Aspect: biological process
Evidence codes: IEA electronic annotation

Genes annotated directly: involved in, IEA (10):
- PML (PML nuclear body scaffold)
- PDCD5 (programmed cell death 5)
- HEXIM1 (HEXIM P-TEFb complex subunit 1)
- RPS15 (ribosomal protein S15)
- CHD5 (chromodomain helicase DNA binding protein 5)
- RPS20 (ribosomal protein S20)
- SMARCA4 (SWI/SNF related, matrix associated, actin dependent regulator of chromatin, subfamily a, member 4)
- DVL2 (dishevelled segment polarity protein 2)
- CDK5RAP3 (CDK5 regulatory subunit associated protein 3)
- KAT5 (lysine acetyltransferase 5)

Further genes annotated to more specific terms (16):
- ANKRD1 (ankyrin repeat domain 1)
- ATM (ATM serine/threonine kinase)
- ATR (ATR serine/threonine kinase)
- DDX5 (DEAD-box helicase 5)
- EEF1E1 (eukaryotic translation elongation factor 1 epsilon 1)
- ING4 (inhibitor of growth family member 4)
- MSX1 (msh homeobox 1)
- MYC (MYC proto-oncogene, bHLH transcription factor)
- PLA2R1 (phospholipase A2 receptor 1)
- PYHIN1 (pyrin and HIN domain family member 1)
- RPL26 (ribosomal protein L26)
- SPRED1 (sprouty related EVH1 domain containing 1)
- SPRED2 (sprouty related EVH1 domain containing 2)
- TP53BP1 (tumor protein p53 binding protein 1)
- ZNF385A (zinc finger protein 385A)
- ZNHIT1 (zinc finger HIT-type containing 1)

GO term: positive regulation of signal transduction by p53 class mediator
Any process that activates or increases the frequency, rate or extent of signal transduction by p53 class mediator.
Identifier: GO:1901798
Synonyms: up regulation of signal transduction by p53 class mediator; up-regulation of signal transduction by p53 class mediator; upregulation of signal transduction by p53 class mediator
Parent terms: is a regulation of signal transduction by p53 class mediator; is a positive regulation of intracellular signal transduction
Regulates: positively regulates signal transduction by p53 class mediator
Child terms with annotated genes: positive regulation of DNA damage response, signal transduction by p53 class mediator (13); positive regulation of intrinsic apoptotic signaling pathway by p53 class mediator (4)
